transcription factor TFTC complex
Canis lupus familiaris, Gene Ontology annotations

A protein complex that does not contain either a TATA-binding protein (TBP) or a TBP-like factor, but is composed of several TAFIIs and other proteins, including a histone acetyltransferase. This complex is able to nucleate transcription initiation by RNA polymerase II, can mediate transcriptional activation, and has histone acetyltransferase activity.

Identifier: GO:0033276
Parent terms: is a SAGA-type complex; is a RNA polymerase II transcription regulator complex; part of RNA polymerase II, holoenzyme
Aspect: cellular component
Evidence codes: IBA biological aspect of ancestor; IEA electronic annotation

Genes annotated directly (3):
- A0A8I3RZF2: part of, IBA; IEA
- A0A8I3NBW8: part of, IBA; IEA
- TAF9 (TATA-box binding protein associated factor 9): part of, IBA; IEA

Genes annotated directly: part of, IEA (8):
- KAT2A (lysine acetyltransferase 2A)
- TAF9B (TATA-box binding protein associated factor 9b)
- TAF5 (TATA-box binding protein associated factor 5)
- TAF7 (TATA-box binding protein associated factor 7)
- TAF6 (TATA-box binding protein associated factor 6)
- TAF10 (TATA-box binding protein associated factor 10)
- TAF4 (TATA-box binding protein associated factor 4)
- SUPT3H (SPT3 homolog, SAGA and STAGA complex component)
